Organism: Mus musculus
Source: miEAA, miRWalk GO mature

microRNAs (11):
mmu-miR-101a-3p, mmu-miR-9-5p, mmu-miR-181a-5p, mmu-miR-324-3p, mmu-miR-149-5p, mmu-miR-425-5p, mmu-miR-134-5p, mmu-miR-26a-5p, mmu-miR-199a-3p, mmu-miR-124-3p, mmu-miR-30e-5p

microRNA set: GO0051926 negative regulation of calcium ion transport
